pentoxifylline BOSS
Homo sapiens, Enrichr library DSigDB

Set type: genes related to a drug: targets, kinase assay hits, perturbation signatures and literature links
Resource: http://tanlab.ucdenver.edu/DSigDB/DSigDBv1.0/

Genes (27):
- OPTN (optineurin)
- CASP3 (caspase 3)
- VCAM1 (vascular cell adhesion molecule 1)
- MMP2 (matrix metallopeptidase 2)
- SLC7A1 (solute carrier family 7 member 1)
- IL10 (interleukin 10)
- ABCB1 (ATP binding cassette subfamily B member 1)
- ALB (albumin)
- GPX1 (glutathione peroxidase 1)
- MMP9 (matrix metallopeptidase 9)
- SERPINB2 (serpin family B member 2)
- CDT1 (chromatin licensing and DNA replication factor 1)
- CYP2C9 (cytochrome P450 family 2 subfamily C member 9)
- IL6 (interleukin 6)
- VEGFA (vascular endothelial growth factor A)
- TRAPPC9 (trafficking protein particle complex subunit 9)
- DDR2 (discoidin domain receptor tyrosine kinase 2)
- ACE (angiotensin I converting enzyme)
- DIANPH
- HBB (hemoglobin subunit beta)
- INS (insulin)
- ICAM1 (intercellular adhesion molecule 1)
- BCL2 (BCL2 apoptosis regulator)
- F3 (coagulation factor III, tissue factor)
- CYP1A2 (cytochrome P450 family 1 subfamily A member 2)
- MPO (myeloperoxidase)
- IFNG (interferon gamma)
